# regulation of peptidase activity

Organism: Mus musculus
Source: Gene Ontology annotations
Aspect: biological process
Evidence codes: IMP mutant phenotype

Any process that modulates the frequency, rate or extent of peptidase activity, the hydrolysis of peptide bonds within proteins.

Genes annotated directly (1):
- Cav1 (caveolin 1, caveolae protein): acts upstream of or within, IMP (regulates peptidase activity; has input Mmp2) PMID:17349656

Further genes annotated to more specific terms (40):
- Serpinb1a (serine (or cysteine) peptidase inhibitor, clade B, member 1a)
- Antxr1 (anthrax toxin receptor 1)
- Mmp2 (matrix metallopeptidase 2)
- Ecm1 (extracellular matrix protein 1)
- Serpine1 (serine (or cysteine) peptidase inhibitor, clade E, member 1)
- Grn (granulin)
- Spink1 (serine peptidase inhibitor, Kazal type 1)
- Psenen (presenilin enhancer gamma secretase subunit)
- Gapdh (glyceraldehyde-3-phosphate dehydrogenase)
- Prss22 (serine protease 22)
- Sfrp2 (secreted frizzled-related protein 2)
- Spink6 (serine peptidase inhibitor, Kazal type 6)
- Spock3 (sparc/osteonectin, cwcv and kazal-like domains proteoglycan 3)
- Serpina1b (serine (or cysteine) preptidase inhibitor, clade A, member 1B)
- Akirin2 (akirin 2)
- Serpinb13 (serine (or cysteine) peptidase inhibitor, clade B (ovalbumin), member 13)
- Serpine2 (serine (or cysteine) peptidase inhibitor, clade E, member 2)
- A2m (alpha-2-macroglobulin)
- Serpinb1b (serine (or cysteine) peptidase inhibitor, clade B, member 1b)
- Serpina1e (serine (or cysteine) peptidase inhibitor, clade A, member 1E)
- Fetub (fetuin beta)
- Serpina1a (serine (or cysteine) peptidase inhibitor, clade A, member 1A)
- Timp2 (tissue inhibitor of metalloproteinase 2)
- Stfa2 (stefin A2)
- Tank (TRAF family member-associated Nf-kappa B activator)
- Timp1 (tissue inhibitor of metalloproteinase 1)
- Crb2 (crumbs family member 2)
- Stfa1 (stefin A1)
- Spink5 (serine peptidase inhibitor, Kazal type 5)
- Cast (calpastatin)
- Vsir (V-set immunoregulatory receptor)
- Serpina1d (serine (or cysteine) peptidase inhibitor, clade A, member 1D)
- Spink2 (serine peptidase inhibitor, Kazal type 2)
- Serpinb8 (serine (or cysteine) peptidase inhibitor, clade B, member 8)
- Eppin (epididymal peptidase inhibitor)
- Serpinb1c (serine (or cysteine) peptidase inhibitor, clade B, member 1c)
- Rcn3 (reticulocalbin 3, EF-hand calcium binding domain)
- Svbp (small vasohibin binding protein)
- Renbp (renin binding protein)
- Prelid1 (PRELI domain containing 1)

Identifier: GO:0052547
Parent terms: is a regulation of proteolysis; is a regulation of hydrolase activity
Child terms with annotated genes: negative regulation of peptidase activity (29); positive regulation of peptidase activity (10); regulation of endopeptidase activity (27); regulation of metallopeptidase activity (5)
